cel-miR-784
Caenorhabditis elegans, TargetScan Worm 6.2

Method: predicted from conserved seed matches in 3' UTRs; 8mer sites are usually the strongest, then 7mer-m8 and 7mer-A1

Predicted targets with a conserved site (138):
dbt-1, T19C3.4, scpl-3, Transketolase, W04G3.5, T05B4.4, hlh-11, C10G8.8, unc-13, nrfl-1, nlp-53, vha-13, pat-12, hcp-2, unc-76, lin-9, nssp-61, ckr-2, mce-1, unc-112, ucp-4, cye-1, Y46G5A.29, ehs-1, R07E4.1,
nac-1, hcp-1, grl-17, vgln-1, nas-27, vps-39, dig-1, rsu-1, unc-89, F09E5.3, ebp-2, bli-3, unc-60, Y32F6B.1, F38B7.3, T22B7.7, ttbk-7, R31.2, glrx-22, ogdh-1, glb-33, bam-2, C18B2.2, pxf-1, ech-1.2,
Y52B11A.8, lin-31, abhd-14, inx-1, sue-1, rap-1, ZK484.6, M04B2.7, mdt-26, ril-2, C27A7.8, F35B12.10, lgc-55, dab-1, ksr-2, acl-1, col-2, flp-18, pdzd-8, C07A9.12, slc-25A29, fkb-4, dnj-20, eff-1, kbrl-1,
K08H10.2, dop-2, tim-1, zfp-1, decr-1.1, lipase, slc-25A51, obr-3, hsp-6, unc-52, R148.5, ppm-1.A, arf-6, ceh-38, prom-1, Y44A6D.3, H13N06.2, col-109, fbf-1, mex-5, bicd-1, snx-14, C34B4.2, bmy-1, skr-21,
zag-1, sup-12, ccz-1, eea-1, tax-6, pkc-3, let-268, hpd-1, txt-19, avr-14, mig-22, C50B8.6, gon-1, lin-36, rbc-1, dhs-13, cert-1, B0303.7, npr-36, rom-4, inx-6, tbc-12, tgn-38, amph-1, pqn-35,
nhr-137, akap-1, tbc-13, F35A5.8, ptrn-1, F20D1.3, haf-3, C01B10.9, F09G2.2, peroxidase, mmcm-1, eps-8, let-2
